Sialuria or French Type Sialuria
Mus musculus, SMPDB, Enrichment Map gene sets

Identifier: SMP0000216
Note: members projected from human orthologs

Genes (17):
- Amdhd2 (amidohydrolase domain containing 2)
- Chit1 (chitinase 1)
- Cmas (cytidine monophospho-N-acetylneuraminic acid synthetase)
- Gfpt1 (glutamine fructose-6-phosphate transaminase 1)
- Gne (glucosamine (UDP-N-acetyl)-2-epimerase/N-acetylmannosamine kinase)
- Gnpda1 (glucosamine-6-phosphate deaminase 1)
- Gnpnat1 (glucosamine-phosphate N-acetyltransferase 1)
- Hexa (hexosaminidase A)
- Hk1 (hexokinase 1)
- Nagk (N-acetylglucosamine kinase)
- Nanp (N-acetylneuraminic acid phosphatase)
- Nans (N-acetylneuraminic acid synthase (sialic acid synthase))
- Npl (N-acetylneuraminate pyruvate lyase)
- Pgm3 (phosphoglucomutase 3)
- Renbp (renin binding protein)
- Slc17a5 (solute carrier family 17 (anion/sugar transporter), member 5)
- Uap1 (UDP-N-acetylglucosamine pyrophosphorylase 1)
